eosinophil degranulation
Gallus gallus, Gene Ontology annotations

The regulated exocytosis of secretory granules containing preformed mediators such as major basic protein, eosinophil peroxidase, and eosinophil cationic protein by an eosinophil.

Identifier: GO:0043308
Synonyms: eosinophil granule exocytosis
Parent terms: is a leukocyte degranulation; part of eosinophil activation involved in immune response; part of eosinophil mediated immunity
Aspect: biological process
Evidence codes: ISS sequence or structural similarity

Genes annotated directly (1):
- VAMP7 (vesicle associated membrane protein 7): involved in, ISS PMID:14993220
